iModulon: purR-KO iModulon
Species: Escherichia coli K-12 MG1655
Database: iModulonDB, dataset precise278
Function: Accounts for purR knock-out
Category: Genomic Alterations
Method: independent component analysis of an RNA expression compendium
Expression variance explained: 0.04%

Member genes:
- add (b1623): adenosine deaminase [Nucleotide transport and metabolism]
- purR (b1658): DNA-binding transcriptional repressor PurR [Transcription]
- pyrE (b3642): orotate phosphoribosyltransferase [Nucleotide transport and metabolism]
